# unspecified (part 2 of 13)

Organism: Danio rerio
Source: Alliance of Genome Resources curated wild-type expression
Aspect: zebrafish anatomy

Annotation with this anatomy term indicates that a structure was not specified by the author.

Genes expressed here, continued:
- bmi1a: (Pharyngula:High-pec, RNA in situ); (Gastrula:Germ-ring, RNA in situ); 47 more
- apool: (Pharyngula:Prim-25, RNA in situ); (Segmentation:20-25 somites, RNA in situ); 32 more
- itih2: (Hatching:Long-pec, RNA in situ); (Pharyngula:High-pec, RNA in situ); 1 more
- uap1l1: (Gastrula:75%-epiboly, RNA in situ); (Segmentation:26+ somites, RNA in situ); 32 more
- crygm2a: (Adult, mass spec) PMID:18449354
- ddx4: (Blastula:30%-epiboly, RT-PCR) PMID:16129886; (Blastula:Sphere, RNA in situ) PMID:15031112; 5 more
- supt7l: (Cleavage:32-cell, RNA in situ); (Blastula:Sphere, RNA in situ); 32 more
- tuba5: (Segmentation:20-25 somites, RNA in situ); (Cleavage:8-cell, RNA in situ); 32 more
- fkbp1aa: (Cleavage:32-cell, RNA in situ); (Segmentation:14-19 somites, RNA in situ); 32 more
- vps28: (Segmentation:26+ somites, RNA in situ); (Segmentation:1-4 somites, RNA in situ); 32 more
- iars2: (Blastula:Sphere, RNA in situ); (Hatching:Long-pec, RNA in situ); 32 more
- slc75a1 (solute carrier family 75 member 1): (Gastrula:50%-epiboly, RNA in situ); (Segmentation:20-25 somites, RNA in situ); 32 more
- slc8a1a: (Hatching:Long-pec, RNA in situ) PMID:16314583
- hnrnpl: (Cleavage:64-cell, RNA in situ); (Gastrula:Shield, RNA in situ); 32 more
- crsp7: (Gastrula:Bud, RNA in situ); (Cleavage:4-cell, RNA in situ); 32 more
- otulinb (OTU deubiquitinase with linear linkage specificity b): (Gastrula:75%-epiboly, RNA in situ); (Cleavage:32-cell, RNA in situ); 32 more
- st13: (Blastula:Sphere, RNA in situ); (Pharyngula:Prim-25, RNA in situ); 32 more
- vax2: (Hatching:Long-pec, RNA in situ) PMID:12538521; (Pharyngula:Prim-5, RNA in situ) PMID:12538521; 3 more
- etfb: (Blastula:High, RNA in situ); (Blastula:30%-epiboly, RNA in situ); 32 more
- has1: (Adult, RT-PCR) PMID:14729574; (Hatching:Long-pec, RT-PCR) PMID:14729574; 1 more
- nitr3a: (Adult, cDNA clone) PMID:11381126
- skp1: (Gastrula:75%-epiboly, RNA in situ); (Blastula:30%-epiboly, RNA in situ); 32 more
- gpatch1: (Blastula:Oblong, RNA in situ); (Gastrula:90%-epiboly, RNA in situ); 32 more
- im:6910558: (Segmentation:20-25 somites, RNA in situ); (Pharyngula:Prim-5, RNA in situ); 5 more
- diabloa: (Segmentation:5-9 somites, RNA in situ); (Segmentation:10-13 somites, RNA in situ); 1 more
- wdr54: (Segmentation:26+ somites, RNA in situ); (Gastrula:50%-epiboly, RNA in situ); 32 more
- eif2s1a: (Pharyngula:Prim-25, RNA in situ); (Blastula:Sphere, RNA in situ); 32 more
- sox9a: (Pharyngula:Prim-25, RNA in situ) PMID:16049113; (Hatching:Long-pec, RNA in situ) PMID:19210963; 6 more
- pcca: (Segmentation:14-19 somites, RNA in situ)
- tlcd4b: (Pharyngula:Prim-25, RNA in situ); (Segmentation:26+ somites, RNA in situ); 5 more
- nenf: (Blastula:256-cell, RNA in situ); (Blastula:1k-cell, RNA in situ); 32 more
- grifin: (Larval:Day 5, RNA in situ)
- psma1: (Blastula:512-cell, RNA in situ); (Gastrula:Bud, RNA in situ); 32 more
- pde7a: (Gastrula:90%-epiboly, RNA in situ); (Gastrula:Bud, RNA in situ); 8 more
- dusp6: (Blastula:High, RNA in situ) PMID:15142973; (Blastula:High, RT-PCR) PMID:15142973; 10 more
- safb: (Zygote:1-cell, RNA in situ); (Cleavage:8-cell, RNA in situ); 32 more
- trip13: (Gastrula:Germ-ring, RNA in situ); (Segmentation:14-19 somites, RNA in situ); 32 more
- im:7139946: (Zygote:1-cell, RNA in situ); (Hatching:Long-pec, RNA in situ); 32 more
- glula: (Cleavage:2-cell, RNA in situ); (Cleavage:8-cell, RNA in situ); 1 more
- zgc:63470: (Hatching:Pec-fin, RNA in situ); (Segmentation:14-19 somites, RNA in situ); 32 more
- mrpl57: (Gastrula:50%-epiboly, RNA in situ); (Cleavage:8-cell, RNA in situ); 32 more
- sp5l: (Segmentation:5-9 somites, RNA in situ) PMID:14609954; (Segmentation:10-13 somites, RNA in situ) PMID:14609954; 11 more
- usp20: (Cleavage:4-cell, RNA in situ); (Segmentation:20-25 somites, RNA in situ); 32 more
- sf3b3: (Blastula:256-cell, RNA in situ); (Blastula:Dome, RNA in situ); 32 more
- ncor1: (Blastula:256-cell, RNA in situ); (Blastula:Dome, RNA in situ); 32 more
- ggps1: (Cleavage:32-cell, RNA in situ); (Blastula:Sphere, RNA in situ); 32 more
- ube2v2: (Cleavage:32-cell, RNA in situ); (Segmentation:14-19 somites, RNA in situ); 32 more
- ip6k2a: (Segmentation:14-19 somites, RNA in situ) PMID:20980661
- otx5: (Pharyngula:Prim-15, RNA in situ) PMID:12571098; (Pharyngula:High-pec, RNA in situ) PMID:12571098; 7 more
- cct3: (Cleavage:64-cell, RNA in situ); (Pharyngula:Prim-25, RNA in situ); 36 more
- myb: (Pharyngula:Prim-25, RNA in situ) PMID:14579373; (Hatching:Long-pec, RNA in situ) PMID:11934867; 2 more
- alx4b: (Gastrula:Germ-ring, RNA in situ); (Gastrula:Shield, RNA in situ); 7 more
- pcbp2: (Blastula:Sphere, RNA in situ); (Hatching:Long-pec, RNA in situ); 32 more
- aars2: (Gastrula:75%-epiboly, RNA in situ); (Cleavage:32-cell, RNA in situ); 32 more
- acbd3: (Gastrula:75%-epiboly, RNA in situ); (Segmentation:10-13 somites, RNA in situ); 32 more
- arl2bp: (Zygote:1-cell, RNA in situ); (Blastula:Oblong, RNA in situ); 32 more
- sec23b: (Cleavage:8-cell, RNA in situ); (Blastula:128-cell, RNA in situ); 32 more
- foxn2b: (Gastrula:Bud, RNA in situ); (Hatching:Long-pec, RNA in situ); 32 more
- ngfa: (Adult, RT-PCR) PMID:14572460
- cnih1: (Blastula:256-cell, RNA in situ); (Blastula:Sphere, RNA in situ); 32 more
- zgc:86738: (Cleavage:8-cell, RNA in situ); (Blastula:Dome, RNA in situ); 32 more
- eif2s3: (Cleavage:4-cell, RNA in situ); (Pharyngula:High-pec, RNA in situ); 32 more
- stat5b: (Pharyngula:Prim-5, RT-PCR) PMID:15302407
- thap7: (Blastula:Oblong, RNA in situ); (Gastrula:75%-epiboly, RNA in situ); 32 more
- pdgfbb: (Hatching:Long-pec, RNA in situ); (Pharyngula:High-pec, RNA in situ)
- plrg1: (Cleavage:4-cell, RNA in situ); (Blastula:1k-cell, RNA in situ); 32 more
- ptk2aa: (Gastrula:Shield, RNA in situ) PMID:12925747; (Segmentation:10-13 somites, RNA in situ) PMID:12925747; 1 more
- xrcc5: (Segmentation:5-9 somites, RNA in situ); (Segmentation:20-25 somites, RNA in situ); 32 more
- nae1: (Pharyngula:Prim-25, RNA in situ); (Gastrula:75%-epiboly, RNA in situ); 32 more
- ccdc25: (Blastula:Oblong, RNA in situ); (Cleavage:2-cell, RNA in situ); 32 more
- pdk2b: (Blastula:30%-epiboly, RNA in situ); (Segmentation:26+ somites, RNA in situ); 32 more
- fastkd3: (Segmentation:5-9 somites, RNA in situ); (Blastula:Dome, RNA in situ); 32 more
- gng5: (Cleavage:16-cell, RNA in situ); (Blastula:128-cell, RNA in situ); 32 more
- aktip: (Pharyngula:Prim-25, RNA in situ); (Pharyngula:High-pec, RNA in situ); 2 more
- im:7139171: (Blastula:Sphere, RNA in situ); (Cleavage:16-cell, RNA in situ); 32 more
- col4a6: (Cleavage:2-cell, RNA in situ); (Gastrula:50%-epiboly, RNA in situ); 32 more
- calm3b: (Zygote:1-cell, RNA in situ); (Segmentation:20-25 somites, RNA in situ); 32 more
- hspa9: (Gastrula:50%-epiboly, RNA in situ); (Gastrula:75%-epiboly, RNA in situ); 4 more
- im:7139653: (Cleavage:8-cell, RNA in situ); (Segmentation:1-4 somites, RNA in situ); 32 more
- im:7145058: (Cleavage:2-cell, RNA in situ); (Blastula:256-cell, RNA in situ); 32 more
- im:7142023: (Hatching:Pec-fin, RNA in situ); (Hatching:Long-pec, RNA in situ); 32 more
- itga6l: (Segmentation:26+ somites, RNA in situ); (Cleavage:4-cell, RNA in situ); 32 more
- aldh9a1b: (Blastula:128-cell, RNA in situ); (Gastrula:90%-epiboly, RNA in situ); 32 more
- acsf2: (Gastrula:Shield, RNA in situ); (Gastrula:75%-epiboly, RNA in situ); 32 more
- cdc14b: (Gastrula:Bud, RNA in situ); (Segmentation:1-4 somites, RNA in situ); 7 more
- tmem167a: (Cleavage:64-cell, RNA in situ); (Cleavage:32-cell, RNA in situ); 32 more
- ccng1 (cyclin G1): (Gastrula:Bud, RNA in situ); (Segmentation:14-19 somites, RNA in situ); 11 more
- rpl8: (Pharyngula:High-pec, RNA in situ); (Cleavage:8-cell, RNA in situ); 32 more
- luc7l: (Segmentation:1-4 somites, RNA in situ); (Pharyngula:Prim-5, RNA in situ); 32 more
- sb:cb1076: (Hatching:Long-pec, RNA in situ); (Pharyngula:High-pec, RNA in situ)
- sb:cb188: (Segmentation:1-4 somites, RNA in situ); (Segmentation:14-19 somites, RNA in situ); 2 more
- echdc2: (Gastrula:Germ-ring, RNA in situ); (Gastrula:50%-epiboly, RNA in situ); 8 more
- evplb (envoplakin b): (Hatching:Long-pec, RNA in situ); (Pharyngula:High-pec, RNA in situ)
- tbc1d7: (Gastrula:Germ-ring, RNA in situ); (Blastula:Oblong, RNA in situ); 32 more
- chchd6b (coiled-coil-helix-coiled-coil-helix domain containing 6b): (Cleavage:4-cell, RNA in situ); (Segmentation:14-19 somites, RNA in situ); 32 more
- il20ra: (Gastrula:Shield, RNA in situ); (Pharyngula:Prim-15, RNA in situ); 32 more
- tbcc: (Pharyngula:Prim-15, RNA in situ); (Gastrula:90%-epiboly, RNA in situ); 32 more
- mob1a: (Cleavage:64-cell, RNA in situ) PMID:19247963; (Cleavage:64-cell, RNA in situ); 67 more
- arhgap12b: (Pharyngula:Prim-25, RNA in situ); (Pharyngula:Prim-15, RNA in situ); 3 more
- alcama: (Hatching:Long-pec, immunohistochemistry) PMID:15253932; (Hatching:Long-pec, immunohistochemistry) PMID:12702661; 8 more
- fabp7a: (Gastrula:90%-epiboly, RNA in situ); (Segmentation:10-13 somites, RNA in situ); 13 more
- coil: (Gastrula:Bud, RNA in situ); (Gastrula:Shield, RNA in situ); 32 more
- hnrpkl: (Cleavage:16-cell, RNA in situ); (Cleavage:64-cell, RNA in situ); 32 more
- her5: (Segmentation:1-4 somites, RNA in situ) PMID:12620984; (Segmentation:1-4 somites, RNA in situ) PMID:12930774; 12 more
- tspan31: (Segmentation:10-13 somites, RNA in situ); (Zygote:1-cell, RNA in situ); 32 more
- rmi1: (Blastula:Dome, RNA in situ); (Cleavage:4-cell, RNA in situ); 32 more
- gid4: (Cleavage:64-cell, RNA in situ); (Segmentation:26+ somites, RNA in situ); 32 more
- mettl9: (Segmentation:5-9 somites, RNA in situ)
- chrna7a: (Gastrula:75%-epiboly, RT-PCR) PMID:14643683; (Larval:Protruding-mouth, RNA in situ) PMID:14643683; 8 more
- wu:gcd36a07: (Larval:Protruding-mouth, RNA in situ)
- actl6a: (Cleavage:32-cell, RNA in situ); (Hatching:Pec-fin, RNA in situ); 32 more
- znf236: (Hatching:Long-pec, RNA in situ); (Pharyngula:Prim-15, RNA in situ); 32 more
- cdc26: (Blastula:Sphere, RNA in situ); (Blastula:512-cell, RNA in situ); 32 more
- polb: (Cleavage:64-cell, RNA in situ); (Gastrula:50%-epiboly, RNA in situ); 32 more
- ppp1r13ba: (Segmentation:1-4 somites, RNA in situ); (Blastula:Oblong, RNA in situ); 32 more
- dre-mir-19b: (Adult, northern) PMID:11679670
- meis2b: (Gastrula:50%-epiboly, RNA in situ); (Segmentation:1-4 somites, RNA in situ) PMID:11287203; 11 more
- pfdn6: (Pharyngula:High-pec, RNA in situ); (Gastrula:Bud, RNA in situ); 32 more
- tbxas1: (Larval:Protruding-mouth, RT-PCR) PMID:17000094; (Hatching:Pec-fin, RT-PCR) PMID:17000094; 3 more
- hpse: (Cleavage:16-cell, RNA in situ); (Hatching:Pec-fin, RNA in situ); 32 more
- orai1b: (Hatching:Pec-fin, RNA in situ); (Cleavage:8-cell, RNA in situ); 32 more
- hoxb2a: (Pharyngula:Prim-25, immunohistochemistry) PMID:12086473; (Hatching:Long-pec, immunohistochemistry) PMID:12086473; 9 more
- msto1: (Pharyngula:Prim-5, RNA in situ); (Blastula:Sphere, RNA in situ); 32 more
- pnpo: (Gastrula:75%-epiboly, RNA in situ); (Cleavage:8-cell, RNA in situ); 32 more
- im:7138400: (Gastrula:50%-epiboly, RNA in situ); (Blastula:Dome, RNA in situ); 32 more
- rbm20: (Gastrula:75%-epiboly, RNA in situ); (Gastrula:Germ-ring, RNA in situ); 32 more
- im:7141268: (Gastrula:75%-epiboly, RNA in situ); (Cleavage:8-cell, RNA in situ); 32 more
- acta1b: (Adult, mass spec) PMID:18449354
- tubgcp2: (Blastula:Sphere, RNA in situ); (Gastrula:Germ-ring, RNA in situ); 32 more
- creb1a: (Cleavage:4-cell, RNA in situ); (Blastula:128-cell, RNA in situ); 32 more
- abhd11: (Cleavage:32-cell, RNA in situ); (Blastula:128-cell, RNA in situ); 32 more
- pth1b: (Pharyngula:Prim-5, RNA in situ) PMID:15539562
- im:7152125: (Pharyngula:High-pec, RNA in situ); (Cleavage:64-cell, RNA in situ); 32 more
- pcdh2a32: (Adult, RT-PCR) PMID:15475161
- im:7141636: (Blastula:Dome, RNA in situ); (Gastrula:90%-epiboly, RNA in situ); 32 more
- cyp2k6: (Hatching:Long-pec, RNA in situ); (Pharyngula:Prim-5, RNA in situ); 34 more
- nif3l1: (Blastula:Sphere, RNA in situ); (Blastula:High, RNA in situ); 32 more
- crygm2b: (Adult, mass spec) PMID:18449354
- wdr5: (Blastula:128-cell, RNA in situ); (Blastula:High, RNA in situ); 32 more
- plscr3b: (Blastula:30%-epiboly, RNA in situ); (Gastrula:Shield, RNA in situ); 2 more
- jak2a: (Pharyngula:Prim-5, RNA in situ) PMID:15296721
- pir: (Pharyngula:Prim-25, RNA in situ); (Pharyngula:Prim-15, RNA in situ)
- srsf11: (Zygote:1-cell, RNA in situ); (Pharyngula:Prim-5, RNA in situ); 32 more
- mcmbp: (Cleavage:4-cell, RNA in situ); (Cleavage:8-cell, RNA in situ); 32 more
- slc48a1b (solute carrier family 48 member 1b): (Cleavage:2-cell, RNA in situ); (Blastula:512-cell, RNA in situ); 32 more
- prl: (Larval:Protruding-mouth, RNA in situ) PMID:14752054; (Pharyngula:Prim-25, RNA in situ) PMID:14988429; 4 more
- pak1ip1: (Gastrula:50%-epiboly, RNA in situ); (Gastrula:Germ-ring, RNA in situ); 32 more
- nrp1a (neuropilin 1a): (Segmentation:14-19 somites, RNA in situ) PMID:15305285; (Segmentation:20-25 somites, RNA in situ) PMID:12142468; 11 more
- smc2: (Segmentation:5-9 somites, RNA in situ); (Gastrula:75%-epiboly, RNA in situ); 8 more
- fthl27: (Gastrula:50%-epiboly, RNA in situ); (Gastrula:Germ-ring, RNA in situ); 4 more
- syne2b: (Gastrula:Bud, RNA in situ)
- negr1: (Blastula:256-cell, RNA in situ); (Blastula:Sphere, RNA in situ); 32 more
- cep63: (Gastrula:90%-epiboly, RNA in situ); (Pharyngula:Prim-15, RNA in situ); 32 more
- rsl24d1: (Blastula:Sphere, RNA in situ); (Segmentation:26+ somites, RNA in situ); 32 more
- hnrnpl2: (Gastrula:Germ-ring, RNA in situ); (Cleavage:32-cell, RNA in situ); 32 more
- dcp1a: (Blastula:128-cell, RNA in situ); (Gastrula:50%-epiboly, RNA in situ); 32 more
- im:7143037: (Blastula:Oblong, RNA in situ); (Segmentation:26+ somites, RNA in situ); 32 more
- ccne1: (Blastula:30%-epiboly, northern) PMID:9019240; (Segmentation:5-9 somites, northern) PMID:9019240; 7 more
- ppp2cb: (Cleavage:2-cell, RNA in situ); (Cleavage:16-cell, RNA in situ); 32 more
- crybb1: (Adult, mass spec) PMID:18449354; (Segmentation:14-19 somites, RNA in situ) PMID:11437379; 9 more
- fam53b: (Hatching:Long-pec, RNA in situ); (Pharyngula:High-pec, RNA in situ); 32 more
- atl2 (atlastin GTPase 2): (Blastula:256-cell, RNA in situ); (Cleavage:16-cell, RNA in situ); 32 more
- atp6v1c1a: (Gastrula:Shield, RNA in situ); (Blastula:512-cell, RNA in situ); 32 more
- pcdh1a2: (Gastrula:Bud, immunohistochemistry) PMID:18602383; (Pharyngula:Prim-5, immunohistochemistry) PMID:18602383; 42 more
- pgrmc2: (Blastula:128-cell, RNA in situ); (Pharyngula:Prim-5, RNA in situ); 32 more
- eif3m: (Cleavage:64-cell, RNA in situ); (Blastula:1k-cell, RNA in situ); 32 more
- rab5c: (Pharyngula:High-pec, RNA in situ); (Hatching:Long-pec, RNA in situ)
- sult1st6 (sulfotransferase family 1, cytosolic sulfotransferase 6): (Juvenile:Days 45-89, RT-PCR) PMID:15781253; (Juvenile:Days 30-44, RT-PCR) PMID:15781253; 6 more
- acadm: (Segmentation:20-25 somites, RNA in situ); (Blastula:128-cell, RNA in situ); 32 more
- cry4: (Segmentation:26+ somites, RNA in situ); (Hatching:Pec-fin, RNA in situ); 33 more
- mrpl45: (Segmentation:10-13 somites, RNA in situ); (Cleavage:64-cell, RNA in situ); 32 more
- cpdp: (Blastula:High, RNA in situ); (Gastrula:50%-epiboly, RNA in situ); 32 more
- gja8b: (Pharyngula:Prim-5, RNA in situ) PMID:11376491; (Pharyngula:Prim-5, RNA in situ) PMID:14648847; 24 more
- atp1a1a.2: (Segmentation:5-9 somites, RNA in situ); (Larval:Day 5, RNA in situ) PMID:14579377; 8 more
- hnrnpabb: (Pharyngula:Prim-5, RNA in situ); (Cleavage:8-cell, RNA in situ); 32 more
- snx15: (Segmentation:10-13 somites, RNA in situ); (Segmentation:1-4 somites, RNA in situ); 1 more
- mgaa: (Blastula:30%-epiboly, RNA in situ); (Pharyngula:Prim-5, RNA in situ); 32 more
- krit1: (Zygote:1-cell, RNA in situ); (Cleavage:2-cell, RNA in situ); 32 more
- sirt2: (Hatching:Pec-fin, RNA in situ); (Segmentation:20-25 somites, RNA in situ); 32 more
- nog1: (Blastula:Sphere, RNA in situ) PMID:10491267; (Blastula:Dome, RNA in situ) PMID:16775002
- dnah9 (dynein, axonemal, heavy chain 9): (Gastrula:75%-epiboly, RT-PCR) PMID:15716348
- cdkal1 (CDKAL1 threonylcarbamoyladenosine tRNA methylthiotransferase): (Hatching:Pec-fin, RNA in situ); (Cleavage:4-cell, RNA in situ); 32 more
- clmnb (calmin b): (Blastula:High, RNA in situ); (Gastrula:75%-epiboly, RNA in situ); 32 more
- im:7138653: (Pharyngula:Prim-15, RNA in situ); (Segmentation:10-13 somites, RNA in situ); 32 more
- tcf7: (Pharyngula:Prim-25, RNA in situ) PMID:15765502; (Pharyngula:Prim-5, RNA in situ) PMID:15765502
- dlgap5 (DLG associated protein 5): (Gastrula:Germ-ring, RNA in situ); (Gastrula:90%-epiboly, RNA in situ); 7 more
- im:7145799: (Gastrula:Germ-ring, RNA in situ); (Blastula:256-cell, RNA in situ); 32 more
- taf12 (TAF12 RNA polymerase II, TATA box binding protein (TBP)-associated factor): (Cleavage:4-cell, RNA in situ); (Cleavage:2-cell, RNA in situ); 32 more
- ciarta: (Pharyngula:High-pec, RNA in situ); (Hatching:Long-pec, RNA in situ)
- itfg2: (Pharyngula:High-pec, RNA in situ); (Gastrula:Bud, RNA in situ); 32 more
- ecd: (Blastula:128-cell, RNA in situ); (Cleavage:8-cell, RNA in situ); 32 more
- wnt11f2: (Gastrula:Shield, RNA in situ) PMID:17322405; (Gastrula:Shield, RNA in situ) PMID:13129848; 5 more
- nfe2l2a: (Larval:Days 21-29, cDNA clone) PMID:12167159
- adra2b: (Hatching:Long-pec, RT-PCR) PMID:16000146
- synpo2b: (Segmentation:10-13 somites, RNA in situ); (Segmentation:1-4 somites, RNA in situ); 1 more
- plekha3: (Segmentation:10-13 somites, RNA in situ); (Pharyngula:Prim-15, RNA in situ); 32 more
- g3bp2b: (Cleavage:2-cell, RNA in situ); (Cleavage:32-cell, RNA in situ); 32 more
- tk1: (Gastrula:Bud, RNA in situ); (Gastrula:75%-epiboly, RNA in situ); 4 more
- ascl1b: (Larval:Protruding-mouth, RNA in situ) PMID:15007827; (Pharyngula:Prim-5, RNA in situ) PMID:12889061; 4 more
- rps29: (Blastula:256-cell, RNA in situ); (Segmentation:10-13 somites, RNA in situ); 32 more
- arih1: (Pharyngula:High-pec, RNA in situ); (Segmentation:1-4 somites, RNA in situ); 32 more
- dpm1: (Cleavage:16-cell, RNA in situ); (Cleavage:32-cell, RNA in situ); 32 more
- kcnip3b: (Blastula:30%-epiboly, RNA in situ); (Blastula:Dome, RNA in situ); 32 more
- arfip2b: (Pharyngula:High-pec, RNA in situ); (Hatching:Long-pec, RNA in situ); 2 more
- foxa3: (Pharyngula:Prim-5, RNA in situ) PMID:12645931; (Pharyngula:Prim-5, RNA in situ) PMID:14576439; 8 more
- ogt.2: (Blastula:High, RNA in situ); (Blastula:High, RT-PCR) PMID:16188232; 69 more
- im:7136527: (Gastrula:50%-epiboly, RNA in situ); (Blastula:High, RNA in situ); 32 more
- myg1: (Gastrula:Bud, RNA in situ); (Segmentation:10-13 somites, RNA in situ); 15 more
- arxa: (Pharyngula:Prim-25, RNA in situ); (Hatching:Long-pec, RNA in situ); 2 more
- mir33: (Adult, northern) PMID:11679670
- col13a1: (Segmentation:26+ somites, RNA in situ); (Blastula:512-cell, RNA in situ); 32 more
- rhoq: (Pharyngula:Prim-25, RNA in situ); (Blastula:512-cell, RNA in situ); 32 more
- atp1b1a: (Pharyngula:Prim-5, RNA in situ) PMID:14579377; (Segmentation:10-13 somites, RNA in situ) PMID:14579377; 5 more
- mgrn1a: (Cleavage:64-cell, RNA in situ); (Hatching:Pec-fin, RNA in situ); 32 more
- srp9: (Pharyngula:Prim-15, RNA in situ); (Segmentation:10-13 somites, RNA in situ); 32 more
- im:7150836: (Cleavage:16-cell, RNA in situ); (Cleavage:32-cell, RNA in situ); 32 more
- im:7148996: (Hatching:Pec-fin, RNA in situ); (Blastula:128-cell, RNA in situ); 32 more
- nomo: (Segmentation:10-13 somites, RNA in situ) PMID:15257293; (Segmentation:20-25 somites, RNA in situ) PMID:15257293; 1 more
- mapk13: (Segmentation:20-25 somites, RNA in situ); (Pharyngula:High-pec, RNA in situ); 32 more
- coa1: (Gastrula:50%-epiboly, RNA in situ); (Blastula:1k-cell, RNA in situ); 32 more
- si:dkey-122c11.2p: (Cleavage:64-cell, RNA in situ); (Hatching:Pec-fin, RNA in situ); 32 more
- ubl7b: (Segmentation:26+ somites, RNA in situ); (Hatching:Long-pec, RNA in situ); 32 more
- gpn2: (Cleavage:16-cell, RNA in situ); (Segmentation:5-9 somites, RNA in situ); 32 more
- c3a.1: (Adult, cDNA clone) PMID:9874500
- ddx19b: (Hatching:Long-pec, RNA in situ); (Gastrula:Germ-ring, RNA in situ); 32 more
- xpnpep1: (Cleavage:4-cell, RNA in situ); (Pharyngula:Prim-25, RNA in situ); 32 more
- im:7156217 (im:7156217): (Segmentation:1-4 somites, RNA in situ); (Cleavage:8-cell, RNA in situ); 32 more
- sb:cb592 (sb:cb592): (Gastrula:90%-epiboly, RNA in situ); (Gastrula:Bud, RNA in situ); 5 more
- frzb: (Segmentation:5-9 somites, RNA in situ); (Pharyngula:Prim-15, RNA in situ); 1 more
- kbtbd4: (Cleavage:64-cell, RNA in situ); (Blastula:Oblong, RNA in situ); 32 more
- dus1l: (Gastrula:Germ-ring, RNA in situ); (Hatching:Long-pec, RNA in situ); 32 more
- nat10: (Gastrula:Shield, RNA in situ); (Gastrula:Bud, RNA in situ); 4 more
- ctsa: (Blastula:Oblong, RNA in situ); (Gastrula:Shield, RNA in situ); 32 more
- cnot10: (Cleavage:4-cell, RNA in situ); (Cleavage:8-cell, RNA in situ); 32 more
- atp1b2b: (Segmentation:1-4 somites, RNA in situ); (Larval:Day 5, RNA in situ) PMID:14579377; 13 more
- rps21: (Segmentation:20-25 somites, RNA in situ); (Blastula:Oblong, RNA in situ); 32 more
- sgca: (Gastrula:Bud, RNA in situ); (Cleavage:64-cell, RNA in situ); 32 more
- ywhae1: (Gastrula:Bud, RNA in situ); (Blastula:Dome, RNA in situ); 32 more
- utp6: (Blastula:Dome, RNA in situ); (Pharyngula:High-pec, RNA in situ); 32 more
- itm2bb: (Hatching:Long-pec, RNA in situ); (Pharyngula:High-pec, RNA in situ)
- im:7140095: (Gastrula:50%-epiboly, RNA in situ); (Blastula:1k-cell, RNA in situ); 32 more
- im:7138982: (Gastrula:50%-epiboly, RNA in situ); (Segmentation:5-9 somites, RNA in situ); 32 more
- tubb5: (Pharyngula:Prim-25, RNA in situ) PMID:15161099; (Adult, RNA in situ) PMID:15161099; 2 more
- chaf1a: (Gastrula:50%-epiboly, RNA in situ); (Gastrula:Shield, RNA in situ); 7 more
- per3: (Segmentation:14-19 somites, RNA in situ) PMID:10894777; (Segmentation:5-9 somites, RNA in situ) PMID:10894777; 1 more
- slc2a8: (Gastrula:Germ-ring, RNA in situ); (Gastrula:50%-epiboly, RNA in situ); 4 more
- cdc42l: (Pharyngula:Prim-5, RNA in situ); (Blastula:512-cell, RNA in situ); 32 more
- casp8: (Pharyngula:Prim-5, RNA in situ) PMID:16888647; (Segmentation:14-19 somites, RNA in situ) PMID:16888647
- nek2: (Segmentation:14-19 somites, RNA in situ); (Gastrula:90%-epiboly, RNA in situ); 32 more
- cdc37l1: (Cleavage:2-cell, RNA in situ); (Segmentation:1-4 somites, RNA in situ); 32 more
- nrf1: (Hatching:Pec-fin, RNA in situ); (Cleavage:4-cell, RNA in situ); 32 more
- crkl: (Blastula:30%-epiboly, RNA in situ); (Gastrula:90%-epiboly, RNA in situ); 32 more
- mcts1: (Segmentation:5-9 somites, RNA in situ); (Blastula:512-cell, RNA in situ); 32 more
- eif2d: (Segmentation:26+ somites, RNA in situ); (Gastrula:75%-epiboly, RNA in situ); 32 more
- vps37a: (Zygote:1-cell, RNA in situ); (Segmentation:14-19 somites, RNA in situ); 32 more
- ada2a: (Gastrula:Bud, RNA in situ); (Gastrula:Germ-ring, RNA in situ); 32 more
- cntn1a: (Gastrula:50%-epiboly, RT-PCR) PMID:15691716; (Segmentation:14-19 somites, RT-PCR) PMID:15691716; 26 more
- baxa: (Larval:Day 4, RT-PCR) PMID:16322560; (Pharyngula:Prim-15, RNA in situ); 36 more
- h1-0: (Blastula:256-cell, RNA in situ); (Segmentation:14-19 somites, RNA in situ); 32 more
- jpt2: (Pharyngula:Prim-5, RNA in situ); (Segmentation:14-19 somites, RNA in situ); 3 more
- igf1: (Pharyngula:Prim-25, RT-PCR) PMID:11368902; (Cleavage:64-cell, RT-PCR) PMID:11368902; 17 more
- pax2b: (Pharyngula:Prim-15, RNA in situ) PMID:12798293
- sfswap: (Gastrula:Shield, RNA in situ); (Cleavage:8-cell, RNA in situ); 32 more
- opn1sw1: (Adult, RNA in situ) PMID:14550552; (Larval:Protruding-mouth, RT-PCR) PMID:15533792; 2 more
- rpa1: (Gastrula:50%-epiboly, RNA in situ); (Gastrula:Germ-ring, RNA in situ); 32 more
- brwd1: (Gastrula:50%-epiboly, RNA in situ); (Pharyngula:High-pec, RNA in situ); 32 more
- im:7144895: (Segmentation:14-19 somites, RNA in situ); (Gastrula:Bud, RNA in situ); 32 more
- plekhf1 (pleckstrin homology and FYVE domain containing 1): (Segmentation:20-25 somites, RNA in situ); (Pharyngula:Prim-15, RNA in situ); 5 more
- gid8a: (Blastula:512-cell, RNA in situ); (Blastula:1k-cell, RNA in situ); 32 more
- rcc1: (Gastrula:Shield, RNA in situ); (Segmentation:5-9 somites, RNA in situ); 7 more
- rap1ab (RAP1A, member of RAS oncogene family b): (Gastrula:Germ-ring, RNA in situ); (Pharyngula:Prim-25, RNA in situ); 32 more
- im:7149006: (Pharyngula:High-pec, RNA in situ); (Blastula:Dome, RNA in situ); 32 more
- traf7: (Blastula:Oblong, RNA in situ); (Blastula:128-cell, RNA in situ); 32 more
- hsd17b3: (Segmentation:20-25 somites, RNA in situ); (Cleavage:2-cell, RNA in situ); 32 more
- zc3h13: (Segmentation:1-4 somites, RNA in situ); (Segmentation:26+ somites, RNA in situ); 32 more
- ptena: (Blastula:30%-epiboly, RNA in situ); (Zygote:1-cell, RNA in situ); 32 more
- cbsb: (Hatching:Long-pec, RNA in situ); (Gastrula:Shield, RNA in situ) PMID:15797017; 1 more
- pth1a: (Pharyngula:Prim-5, RNA in situ) PMID:15539562
- irx5b: (Pharyngula:Prim-5, RT-PCR) PMID:15064948; (Pharyngula:Prim-5, RNA in situ) PMID:15064948; 2 more
- l1camb: (Adult, western) PMID:15356195; (Adult, immunohistochemistry) PMID:15356195
- emsy: (Gastrula:75%-epiboly, RNA in situ); (Cleavage:32-cell, RNA in situ); 32 more
- dcps: (Gastrula:Germ-ring, RNA in situ); (Cleavage:8-cell, RNA in situ); 32 more
- im:7146620: (Blastula:Oblong, RNA in situ); (Pharyngula:Prim-5, RNA in situ); 32 more
- vegfaa: (Gastrula:Bud, RT-PCR) PMID:16807888; (Blastula:1k-cell, RT-PCR) PMID:16807888; 35 more
- mtfp1: (Hatching:Pec-fin, RNA in situ); (Pharyngula:High-pec, RNA in situ); 32 more
- plod3: (Pharyngula:Prim-15, RNA in situ); (Pharyngula:Prim-25, RNA in situ)
- asah1a: (Gastrula:Germ-ring, RNA in situ); (Blastula:256-cell, RNA in situ); 32 more
- hmgb2b: (Blastula:Dome, RNA in situ); (Pharyngula:High-pec, RNA in situ); 32 more
- im:7158479: (Pharyngula:High-pec, RNA in situ); (Hatching:Long-pec, RNA in situ)
- psmc1a: (Segmentation:20-25 somites, RNA in situ); (Cleavage:2-cell, RNA in situ); 32 more
- guca1b: (Adult, RT-PCR) PMID:15486694
- calb2a (calbindin 2a): (Pharyngula:Prim-25, RNA in situ)
- calr3b: (Pharyngula:Prim-5, RNA in situ)
- ces2a: (Pharyngula:High-pec, RNA in situ); (Hatching:Long-pec, RNA in situ)
- kdm7aa: (Pharyngula:Prim-15, RNA in situ); (Pharyngula:Prim-5, RNA in situ); 5 more
- hace1: (Pharyngula:Prim-5, RNA in situ) PMID:23864022; (Larval:Days 7-13, RNA in situ) PMID:23864022; 1 more
- naa15a: (Hatching:Pec-fin, RNA in situ); (Gastrula:90%-epiboly, RNA in situ); 32 more
- wu:fc23b05: (Gastrula:Shield, RNA in situ); (Blastula:30%-epiboly, RNA in situ); 5 more
- appbp2: (Blastula:256-cell, RNA in situ); (Pharyngula:Prim-5, RNA in situ); 32 more
- rap2b: (Segmentation:26+ somites, RNA in situ); (Hatching:Pec-fin, RNA in situ); 32 more
- prep: (Pharyngula:Prim-25, RNA in situ); (Blastula:Sphere, RNA in situ); 32 more
- hjv: (Pharyngula:Prim-5, northern) PMID:14985445; (Segmentation:14-19 somites, RNA in situ) PMID:14985445; 6 more
- im:7136304: (Blastula:Dome, RNA in situ); (Cleavage:4-cell, RNA in situ); 32 more
- gdf9: (Blastula:30%-epiboly, RT-PCR) PMID:17093199; (Segmentation:5-9 somites, RT-PCR) PMID:17093199; 15 more
- btf3l4: (Segmentation:10-13 somites, RNA in situ); (Gastrula:75%-epiboly, RNA in situ); 32 more
- nr1d1: (Pharyngula:Prim-25, RNA in situ) PMID:10894777; (Larval:Day 5, RNA in situ) PMID:10894777
- srp19: (Segmentation:10-13 somites, RNA in situ); (Blastula:Dome, RNA in situ); 32 more
- usp28: (Cleavage:2-cell, RNA in situ); (Segmentation:10-13 somites, RNA in situ); 32 more
- prss60.2: (Segmentation:5-9 somites, RNA in situ); (Segmentation:1-4 somites, RNA in situ); 2 more
- ewsr1b: (Gastrula:Shield, RNA in situ); (Cleavage:64-cell, RNA in situ); 32 more
- ube2q2: (Gastrula:50%-epiboly, RNA in situ); (Segmentation:5-9 somites, RNA in situ); 32 more
- im:7141034: (Hatching:Long-pec, RNA in situ); (Pharyngula:Prim-15, RNA in situ); 32 more
- gata6: (Hatching:Pec-fin, RNA in situ) PMID:12368263; (Segmentation:10-13 somites, RNA in situ) PMID:14602685; 1 more
- acox1: (Larval:Protruding-mouth, RNA in situ) PMID:18358510
- hmox2a: (Blastula:Dome, RNA in situ); (Cleavage:64-cell, RNA in situ); 32 more
- eif3d: (Pharyngula:Prim-5, RNA in situ); (Gastrula:Bud, RNA in situ); 32 more
- lrrc59: (Segmentation:20-25 somites, RNA in situ); (Pharyngula:Prim-15, RNA in situ); 3 more
- im:7147008: (Blastula:Sphere, RNA in situ); (Cleavage:8-cell, RNA in situ); 32 more
- cp: (Segmentation:14-19 somites, RNA in situ) PMID:11335121; (Pharyngula:Prim-25, RNA in situ) PMID:11335121; 3 more
- dmbx1a: (Gastrula:90%-epiboly, RNA in situ) PMID:16733737
- hmgb3b: (Cleavage:64-cell, RNA in situ); (Pharyngula:Prim-25, RNA in situ); 32 more
- tspan18b: (Blastula:256-cell, RNA in situ); (Pharyngula:Prim-15, RNA in situ); 32 more
- im:7136577: (Zygote:1-cell, RNA in situ); (Blastula:256-cell, RNA in situ); 32 more
- ube2e3: (Blastula:1k-cell, RNA in situ); (Cleavage:4-cell, RNA in situ); 32 more
- smad6a: (Pharyngula:Prim-5, RNA in situ) PMID:11578872
- mief2 (mitochondrial elongation factor 2): (Blastula:256-cell, RNA in situ); (Gastrula:50%-epiboly, RNA in situ); 32 more
- siah1: (Gastrula:Bud, RNA in situ); (Segmentation:5-9 somites, RNA in situ); 7 more
- sart3: (Segmentation:5-9 somites, RNA in situ); (Pharyngula:Prim-25, RNA in situ); 32 more
- znf703: (Segmentation:26+ somites, RNA in situ) PMID:15042707; (Gastrula:Shield, RNA in situ) PMID:14709556; 35 more
- ankzf1: (Cleavage:64-cell, RNA in situ); (Segmentation:10-13 somites, RNA in situ); 32 more
- trpm7: (Segmentation:10-13 somites, RNA in situ); (Segmentation:5-9 somites, RNA in situ); 1 more
- lzic: (Segmentation:26+ somites, RNA in situ); (Blastula:256-cell, RNA in situ); 32 more
- hoxb6a: (Segmentation:10-13 somites, RNA in situ) PMID:10725246; (Segmentation:14-19 somites, RNA in situ) PMID:11440248
- cmpk1 (cytidine/uridine monophosphate kinase 1): (Hatching:Long-pec, RNA in situ); (Pharyngula:High-pec, RNA in situ); 5 more
- slc35h1: (Blastula:Oblong, RNA in situ); (Blastula:High, RNA in situ); 32 more
- crygmx: (Zygote:1-cell, RNA in situ); (Blastula:Dome, RNA in situ); 32 more
- tdrd1: (Larval:Day 5, RNA in situ)
- trim55b: (Pharyngula:Prim-25, RNA in situ); (Pharyngula:High-pec, RNA in situ); 2 more
- itga5: (Segmentation:5-9 somites, RNA in situ) PMID:15269787; (Gastrula:Germ-ring, RNA in situ); 16 more

Identifier: ZFA:0001093
Parent terms: is a independent continuant; is a zebrafish anatomical entity
